Organism: Mus musculus
Source: Alliance of Genome Resources curated wild-type expression
Aspect: anatomical structure

Genes expressed here (25):
- Bmp4 (bone morphogenetic protein 4): (TS15, RNA in situ) PMID:19393343
- Casp3 (caspase 3): (TS15, immunohistochemistry) PMID:20122914
- Crabp1 (cellular retinoic acid binding protein I): (TS14, immunohistochemistry) PMID:8392461; (TS15, RNA in situ) PMID:7729586; 4 more
- Crk (Crk proto-oncogene, adaptor protein): (TS17, RNA in situ) PMID:32041892
- Crkl (Crk like proto-oncogene, adaptor protein): (TS17, RNA in situ) PMID:32041892
- Dlx2 (distal-less homeobox 2): (TS17, RNA in situ) PMID:17241623
- Dlx5 (distal-less homeobox 5): (TS17, RNA in situ) PMID:17241623
- Enah (ENAH actin regulator): (TS17, RNA in situ) PMID:10069337
- Gli1 (GLI-Kruppel family member GLI1): (TS15, RNA in situ) PMID:8150204
- Gli2 (GLI-Kruppel family member GLI2): (TS15, RNA in situ) PMID:8150204
- Gli3 (GLI-Kruppel family member GLI3): (TS15, RNA in situ) PMID:8150204
- Grk2 (G protein-coupled receptor kinase 2): (TS17, RNA in situ) PMID:11044616; (TS15, RNA in situ) PMID:11044616
- Hand2 (heart and neural crest derivatives expressed 2): (TS16, RNA in situ) PMID:9671575
- Hoxa2 (homeobox A2): (TS17, RNA in situ) PMID:26746790; (TS15, RNA in situ) PMID:26746790
- Hoxb2 (homeobox B2): (TS15, RNA in situ) PMID:33505317; (TS13, RNA in situ) PMID:7903601; 1 more
- Hoxb3 (homeobox B3): (TS15, RNA in situ) PMID:33505317
- Lbx1 (ladybird homeobox 1): (TS14, knock-in reporter) PMID:12522123; (TS17, knock-in reporter) PMID:12522123
- Nnat (neuronatin): (TS17, RNA in situ) PMID:7556909; (TS16, RNA in situ) PMID:7556909; 1 more
- Plagl1 (pleiomorphic adenoma gene-like 1): (TS15, RNA in situ) PMID:16193498; (TS17, RNA in situ) PMID:16193498
- Snai1 (snail family zinc finger 1): (TS17, RNA in situ) PMID:9671584
- Sox10 (SRY (sex determining region Y)-box 10): (TS15, RNA in situ) PMID:12086465; (TS17, RNA in situ) PMID:15649475; 2 more
- Tes (testin LIM domain protein): (TS15, knock-in reporter) PMID:17937400; (TS14, RNA in situ) PMID:14516664; 1 more
- Tfap2a (transcription factor AP-2, alpha): (TS15, immunohistochemistry) PMID:26284287; (TS15, RNA in situ) PMID:15680353; 2 more
- Timeless (timeless circadian clock 1): (TS15, RNA in situ) PMID:10963667
- Twist1 (twist basic helix-loop-helix transcription factor 1): (TS17, RNA in situ) PMID:8901056

Further genes annotated to more specific terms (40):
- Sf3b4 (splicing factor 3b, subunit 4)
- Ptch1 (patched 1)
- Cxcl12 (C-X-C motif chemokine ligand 12)
- Kctd11 (potassium channel tetramerisation domain containing 11)
- Lhx8 (LIM homeobox protein 8)
- Pbx1 (pre B cell leukemia homeobox 1)
- Lhx6 (LIM homeobox protein 6)
- Dusp6 (dual specificity phosphatase 6)
- Efemp1 (epidermal growth factor-containing fibulin-like extracellular matrix protein 1)
- Mdm2 (MDM2 proto-oncogene)
- Hand1 (heart and neural crest derivatives expressed 1)
- Nkx3-2 (NK3 homeobox 2)
- Sox9 (SRY (sex determining region Y)-box 9)
- Hoxb1 (homeobox B1)
- Foxd1 (forkhead box D1)
- Traf4 (TNF receptor associated factor 4)
- Slc19a1 (solute carrier family 19 (folate transporter), member 1)
- Yap1 (yes-associated protein 1)
- Wnt5a (WNT family member 5A)
- Dlx3 (distal-less homeobox 3)
- Pax3 (paired box 3)
- Inka1 (inka box actin regulator 1)
- Plxna2 (plexin A2)
- Nrp2 (neuropilin 2)
- Msx2 (msh homeobox 2)
- Erbb3 (erb-b2 receptor tyrosine kinase 3)
- Maf (MAF bZIP transcription factor)
- Gsc (goosecoid homeobox)
- Ednra (endothelin receptor type A)
- Myh6 (myosin, heavy polypeptide 6, cardiac muscle, alpha)
- Notch1 (notch 1)
- Msx1 (msh homeobox 1)
- Daam1 (dishevelled associated activator of morphogenesis 1)
- Cdh6 (cadherin 6)
- Tfap2c (transcription factor AP-2, gamma)
- Snai2 (snail family zinc finger 2)
- Foxo1 (forkhead box O1)
- Sall1 (spalt like transcription factor 1)
- Hoxa3 (homeobox A3)
- Sall3 (spalt like transcription factor 3)

Structure: branchial arch mesenchyme derived from neural crest
Identifier: EMAPA:32756
Parent terms: is a mesenchyme derived from neural crest; part of branchial arch mesenchyme
Child terms with annotated genes: 1st branchial arch mesenchyme derived from neural crest (47); 2nd branchial arch mesenchyme derived from neural crest (29); 3rd branchial arch mesenchyme derived from neural crest (13); 4th branchial arch mesenchyme derived from neural crest (4)
